Gene list: Sertoli cell differentiation (GO:0060008)
Species: Danio rerio
Database: FishEnrichr library GO Biological Process GeneRIF Predicted zscore
Set type: genes predicted for the term from their co-expression with genes already linked to it

Genes (64):
ift54 daw1 cdkl1 cftr jupa hmgcs1 cetn4 ruvbl2 cldnb cfap298 ptgs2a tp63 runx2b jag1b mmp9 piwil2 ttll3 elavl2 amh nusap1 ift56 foxj1a rnf213a clrn1 dnaaf4
cfap53 dnaaf11 cxcl18b tmem67 prok2 dmrt1 wee1 mmp14b aqp3a ddx4 slc26a2 ehd1b ift88 dzip1l osr1 flna nptx2a casp2 ahi1 bbip1 cav1 sycp1 cc2d2a gsdf pgr
cyp11a1.2 odad3 mustn1a kif17 fdx1b slc2a10 stk36 cnpy1 piezo1 cep72 ano1a ar drc4 aldh1a2
